# Small head

Organism: Homo sapiens
Source: DisGeNET, all sources
Class: Finding

Score 0.1 to 0.3 (11):
EEF1A2 TUBA1A CDK10 PIGL PGAP2 PIGP PIGV PIGO PIGY PGAP3 PIGW

UMLS: C0424688
